Organism: Caenorhabditis elegans
Source: Alliance of Genome Resources disease annotations
Evidence codes: IEA electronic annotation

Associated genes (4):
- gsa-1 (Guanine nucleotide-binding protein G(s) subunit alpha): implicated via orthology, IEA based on GNAS (Hsa)
- ost-1 (Kazal-like domain-containing protein;SPARC): marker via orthology, IEA based on SPARC (Hsa)
- hmp-2 (Armadillo/beta-catenin-like repeat protein;Beta-catenin-like protein hmp-2): marker via orthology, IEA based on CTNNB1 (Hsa)
- dbl-1 (Protein dbl-1): marker via orthology, IEA based on BMP4 (Hsa)

Disease: progressive osseous heteroplasia
A syndrome characterized by infantile onset of dermal ossification followed by progressive bone formation in skeletal muscle and deep fascia that has material basis in heterozygous loss of function mutation in the Gs-alpha isoform of the GNAS gene on chromosome 20q13.32.
Identifier: DOID:0111535
Synonyms: cutaneous ossification; ectopic ossification familial type; familial ectopic ossification; osteodermia; osteoma cutis; osteosis cutis
Parent terms: is a autosomal dominant disease; is a syndrome; is a Metabolic Bone Diseases; is a Heterotopic Ossification; is a Genetic Skin Diseases
